WDR25
Homo sapiens, miEAA, miRTarBase mature

microRNAs (2):
hsa-let-7b-5p, hsa-miR-26b-5p
